Set: slc22a1
Organism: Homo sapiens
Source: Harmonizome dataset GeneRIF Biological Term Annotations
Set type: biological term
Association: gene-biological term associations from literature-supported statements describing functions of genes
Measurement: association by literature curation
solute carrier family 22 (organic cation transporter), member 1. Polyspecific organic cation transporters in the liver, kidney, intestine, and other organs are critical for elimination of many endogenous small organic cations as well as a wide array of drugs and environmental toxins. This gene is one of three similar cation transporter genes located in a cluster on chromosome 6. The encoded protein contains twelve putative transmembrane domains and is a plasma integral membrane protein. Two transcript variants encoding two different isoforms have been found for this gene, but only the longer variant encodes a functional transporter. [provided by RefSeq, Jul 2008] (NCBI Entrez Gene Database, 6580)

Genes (5):
- ABCG2 (ATP binding cassette subfamily G member 2 (JR blood group))
- CYP3A5 (cytochrome P450 family 3 subfamily A member 5)
- SLC22A1 (solute carrier family 22 member 1)
- SLC22A2 (solute carrier family 22 member 2)
- SLC22A3 (solute carrier family 22 member 3)
